GO term: positive regulation of melanin biosynthetic process
Species: Xenopus tropicalis
Database: Gene Ontology annotations
Description: Any process that activates or increases the rate or extent of the chemical reactions and pathways resulting in the formation of melanin.
Identifier: GO:0048023
Synonyms: positive regulation of melanin anabolism; positive regulation of melanin biosynthesis; positive regulation of melanin formation; positive regulation of melanin synthesis; up regulation of melanin biosynthetic process; up-regulation of melanin biosynthetic process
Parent terms: is a regulation of melanin biosynthetic process; is a positive regulation of secondary metabolite biosynthetic process
Regulates: positively regulates melanin biosynthetic process
Aspect: biological process
Evidence codes: IEA electronic annotation

Genes annotated directly (2):
- tyrp1 (tyrosinase-related protein 1): acts upstream of or within, IEA
- zeb2 (zinc finger E-box binding homeobox 2): acts upstream of or within, IEA
